entry of bacterium into host cell (GO:0035635)
Homo sapiens, miEAA, GO Annotations indirect mature

microRNAs (37):
- hsa-miR-4693-3p
- hsa-miR-155-5p
- hsa-miR-33a-5p
- hsa-miR-3150b-3p
- hsa-miR-216a-5p
- hsa-miR-6894-5p
- hsa-miR-765
- hsa-miR-17-5p
- hsa-miR-4784
- hsa-miR-205-5p
- hsa-miR-7154-3p
- hsa-miR-1972
- hsa-miR-6859-3p
- hsa-miR-4685-3p
- hsa-miR-4524b-3p
- hsa-miR-5192
- hsa-miR-1224-3p
- hsa-miR-34a-5p
- hsa-miR-33b-5p
- hsa-miR-135a-5p
- hsa-miR-1306-5p
- hsa-miR-4524a-3p
- hsa-miR-188-3p
- hsa-miR-150-5p
- hsa-miR-7847-3p
- hsa-miR-4287
- hsa-miR-6846-3p
- hsa-miR-124-3p
- hsa-let-7c-5p
- hsa-miR-766-5p
- hsa-miR-203a-3p
- hsa-miR-98-5p
- hsa-miR-4717-5p
- hsa-miR-218-5p
- hsa-miR-7973
- hsa-miR-23b-3p
- hsa-miR-31-5p
